Organism: Homo sapiens
Source: Harmonizome dataset DisGeNET Gene-Disease Associations
Set type: disease
Association: gene-disease associations curated from genetic association studies
Measurement: genetic association by data aggregation from genome-wide association and other genetic association studies

Genes (10):
- CGA (glycoprotein hormones, alpha polypeptide)
- ESD (esterase D)
- MDM2 (MDM2 proto-oncogene)
- MDM4 (MDM4 regulator of p53)
- MSH2 (mutS homolog 2)
- MYCN (MYCN proto-oncogene, bHLH transcription factor)
- RB1 (RB transcriptional corepressor 1)
- RENBP (renin binding protein)
- STK11 (serine/threonine kinase 11)
- TCHP (trichoplein keratin filament binding)

Gene list: Familial Retinoblastoma
Link: https://www.disgenet.org/browser/0/1/0/C0751483
